Organism: Homo sapiens
Source: MSigDB 2026.2.Hs, WikiPathways

Members (53):
ADAMTSL4-AS1, ANGPT1, ANGPT2, BCL2, CCL2, CCL3, CCL4, CCL5, CCL7, CCL8, CD69, CX3CL1, CXCL10, CXCL11, CXCL12, CXCL8, CXCR3, CXCR4, ESR2, GAB3, GATA2, HLA-G, IFNG, IL10, IL15,
IL15RA, IL2RB, IL2RG, IL3, IL4, IL6, ITGA4, JAK1, JAK3, KIR2DL4, MADCAM1, MAP2K4, MAPK11, MAPK3, MCL1, MRC1, NCR1, NCR2, NCR3, NR3C1, PGR, PIBF1, SELL, STAT5A, STAT5B,
TNF, VCAM1, VEGFA

Set: WP_UTERINE_NATURAL_KILLER_CELLS_AND_PROGESTERONE_ESTROGEN_AND_CHORIONIC_GONADOTROPIN
Uterine natural killer cells and progesterone estrogen and chorionic gonadotropin
Exact source: WP5569
